Transcription factor: CXXC5 (CXXC finger protein 5)
Species: Homo sapiens
Database: ChEA3 tissue library, lung
Content: genes co-expressed with the factor in samples of this tissue

Co-expressed genes (300):
GMEB1, PNLIPP1, CEP76, PAICSP1, RAB6C, ACTA1, ZNF177, TMEM168, RP11-346C16.4, PAXIP1, KCNN1, EID2B, PUDP, FOXH1, RP11-147I3.1, MIEF2, ACTG1P23, BDNF, FAM197Y7, SYNJ2BP, RPL26P19, PCDHB9, HCFC1R1, FAM197Y3, MAP2K7,
SLC25A33, UBE2Q2P1, TREH, ZNF215, RP11-12M9.4, NKX6-2, RASSF9, P2RY11, AGO4, QTRT2, FAM135A, TADA2B, RPL30P15, CNDP1, GID4, ATP5F1AP2, PCDHB13, AC079753.4, DHRS7, HMGB1P39, TSC22D2, CATSPERH, SEPTIN7P9, ZNF584, RP11-346I3.2,
KLC4, CTD-2179L22.1, SLC25A17, LRRC47, RNF214, GRM1, SYDE2, PRAF2, MAP4K5, QNG1, RPL30P14, RP11-365F18.3, SLC8B1, ZFAND3, RPL7P9, TOMM7, GRM6, TFEB, IQANK1, SLC46A1, NACA4P, RPS13P2, SPATA21, RAB14, TLR10,
ACTR3C, MTND2P12, PRELID2, GATD1, NDRG3, ANKRD40, CNTD1, HRK, ST20, ARHGAP1, PIDD1, PABPC1P11, YIPF2, VSNL1, CCNI2, SMARCC1, ZRANB3, HAUS3, ZGRF1, THG1L, NUDT16L1, DISP2, ZNF567, UBE2V2, FAM78B,
HMGCL, GPX7, RP11-153I24.5, IAPP, AC105339.1, NCR1, KIAA1958, CDC34, B3GALT6, SNAPC4, TIMM44, ACOT1, TEPSIN, RP11-290O12.1, MEA1, AC008686.1, PRR5, RP11-548H18.2, TSPAN5, ZNF275, ASB18, KICS2, PDK2, MILR1, FN3KRP,
NSUN5P2, TXNDC17, MALSU1, GPT2, BBS12, PIPSL, MTDH, LSM7, EMILIN3, MCTS1, CUTA, COL13A1, EMC4, CALN1, EBPL, NME4, ZNF212, LDB3, C2orf92, BHMT, ZNF808, NEK6, CARM1LP, RAC1, RPS4XP22,
SLC25A14, IFITM2, METRN, RNF181, FAM227B, RPP30, GCC1, ANKRD19P, SDHA, PRKRIP1, NFS1, CCDC38, RHOXF2B, CRK, BCKDK, ZFP37, COX5A, TOMM22, PARPBP, TSR3, B4GAT1, AC006160.8, HRH1, UVSSA, AGBL4,
YWHAQP5, DRC12, TMEM50B, NDUFC2, AC027124.3, PRPF6, RP11-157B13.1, RP11-157B13.14, SAG, RP11-359P18.6, RP11-406A20.5, MTND4LP19, RP5-824H1.1, RP11-213N20.1, RP11-42I10.3, RHBDL2, CT476828.1, CT476828.10, CT476828.12, CT476828.13, CT476828.14, CT476828.16, CT476828.17, CT476828.18, CT476828.19,
CT476828.2, CT476828.23, CT476828.24, CT476828.25, CT476828.3, CT476828.4, CT476828.6, CT476828.9, VPS37C, SNRPGP7, SYT17, MTND4LP25, RP11-586K12.7, IGHD2OR15-2A, IGHD2OR15-2B, WIPI2, AC005042.1, AC006499.9, AC008622.1, AC008641.1, AC011380.1, AC012363.1, AC015818.6, AC016734.1, AC018902.1,
AC022210.1, AC026449.1, AC055866.1, AC063956.1, AC063956.2, AC069499.1, AC073130.2, AC104581.1, AC105009.1, AL049872.1, AL135842.1, AL138751.1, AL158839.1, AL356135.1, AP001888.1, CH17-184J24.2, CH17-184J24.3, CH17-184J24.4, CH17-220P3.1, CH17-220P3.2, CH17-220P3.3, CR759815.1, CR847794.1, GU182354.3, GU182354.5,
GU182358.3, IGHD1-1, IGHD1-14, IGHD1-20, IGHD1-26, IGHD1-7, IGHD1OR15-1A, IGHD1OR15-1B, IGHD2-21, IGHD4-11, IGHD4-17, IGHD4-23, IGHD4-4, IGHD4OR15-4A, IGHD4OR15-4B, IGHD5-12, IGHD5-18, IGHD5-24, IGHD5-5, IGHD5OR15-5A, IGHD5OR15-5B, IGHD6-13, IGHD6-19, IGHD6-25, IGHD6-6,
IGHD7-27, IGHVIII-22-2, NMTRS-TGA3-1, RP1-66C13.2, RP11-1437A8.2, RP11-145M9.2, RP11-147B8.3, RP11-157B13.10, RP11-23E10.5, RP11-324E6.8, RP11-453N3.7, RP11-467N20.8, RP11-468N14.8, RP6-166C19.17, RP6-166C19.18, RP6-166C19.20, RP6-166C19.23, TRBD1, TRDD1, TRDD2, TRDD3, TRIM60P10Y, WI2-1043J20.1, CH17-184J24.5, USP9YP24
